Cell type: T cell, Fetus
Species: Homo sapiens
Database: CellMarker 2.0
Cell Ontology: CL:0000084
Papers: Early-Life Compartmentalization of Immune Cells in Human Fetal Tissues Revealed by High-Dimensional Mass Cytometry. Frontiers in immunology 2019 (PMID 31474997)
Tissue: Fetus
Condition: normal

Marker genes (5):
- CD45RA: experiment (PMID 31474997)
- CD8A (CD8 subunit alpha): reported as CD8; experiment (PMID 31474997)
- CD3: experiment (PMID 31474997)
- CD4 (CD4 molecule): experiment (PMID 31474997)
- CD45RO: experiment (PMID 31474997)
